Organism: Mus musculus
Source: MSigDB 2026.2.Mm, Mammalian Phenotype Ontology

Members (6):
- Atp5if1 (ATP synthase inhibitory factor subunit 1)
- Gm16685 (predicted gene, 16685)
- Gpr35 (G protein-coupled receptor 35)
- Muc4 (mucin 4)
- Tert (telomerase reverse transcriptase)
- Tpsg1 (tryptase gamma 1)

Set: MP_DECREASED_SUSCEPTIBILITY_TO_COLITIS_INDUCED_MORBIDITY_MORTALITY
reduced likelihood that an organism will display the expected moribund state caused by colitis upon treatment of an organism with intestinal inflammation agents such as dextran sodium sulfate (DSS)
Exact source: MP:0013299
